# centronuclear myopathy 1

Organism: Danio rerio
Source: Alliance of Genome Resources disease annotations
Evidence codes: IEA electronic annotation

An autosomal dominant centronuclear myopathy characterized by slowly progressive muscle wasting and weakness involving mainly the limb girdle, trunk, and neck muscles that has material basis in heterozygous mutation in DNM2 on 19p13.2.

Associated genes (7):
- dnm3b (dynamin 3b): implicated via orthology, IEA based on VPS1 (Sce)
- mtmr14 (myotubularin related protein 14): implicated via orthology, IEA based on MTMR14 (Hsa)
- dnm2a (dynamin 2a): implicated via orthology, IEA based on DNM2 (Hsa)
- mxa (myxovirus (influenza) resistance A): implicated via orthology, IEA based on VPS1 (Sce)
- mxc (myxovirus (influenza virus) resistance C): implicated via orthology, IEA based on VPS1 (Sce)
- dnm2b (dynamin 2b): implicated via orthology, IEA based on DNM2 (Hsa)
- mxg (myxovirus (influenza virus) resistance G): implicated via orthology, IEA based on VPS1 (Sce)

Identifier: DOID:0111223
Synonyms: centronuclear myopathy, dominant; CNM1; MTMR14-RELATED CONDITION
Parent terms: is a autosomal dominant centronuclear myopathy; is a congenital structural myopathy
